Organism: Homo sapiens
Source: Harmonizome dataset GO Biological Process Annotations 2025
Set type: biological process
Association: gene-biological process associations from curated gene annotations
Measurement: association by literature curation

Genes (14):
DIRAS3 ZDBF2 DCAF13 SUV39H2 DNMT3L IGF2 PRMT7 CTCF SUV39H1 DDB1 KDM1B METTL23 MECP2 CTCFL

Gene set: epigenetic programming of gene expression
Link: http://amigo.geneontology.org/amigo/term/GO:0043045
